# Biliary atresia extrahepatic

Organism: Homo sapiens
Source: Enrichr library Rare Diseases GeneRIF ARCHS4 Predictions
Set type: genes associated with a disease
Resource: https://www.ncbi.nlm.nih.gov/gene/about-generif

Genes (200):
ACSL1, ADA2, ADGRE2, ADORA2A, ADPRH, AMPD3, ANPEP, ANXA11, AOAH, APOL6, AQP9, ARAP1, ARHGAP27, ARHGAP31, BCL3, C1QA, C1QC, C3AR1, CASP1, CASP4, CASP5, CCR1, CCR5, CCRL2, CD14,
CD274, CD4, CD40, CD53, CD68, CD86, CEBPB, CH507-9B2.1, CSF1R, CTSH, CTSS, CTSZ, CXCL16, CXCL3, CYBA, CYTH1, CYTH4, DHX58, DRAM1, DTX3L, EFHD2, EHD1, ELF4, ELL, EMILIN2,
EPSTI1, FCER1G, FCGRT, FLVCR2, FMNL3, FOSL2, GAK, GBP2, GNAI2, GPR132, GPR84, GRAMD1A, GRN, HCK, HCLS1, HELZ2, HLA-A, HLA-DMA, HLA-DMB, HLA-DPA1, HLA-DPB1, HLA-DQB1, HLA-DRA, HLA-DRB1, HLA-DRB3,
HLA-E, ICAM1, IER3, IFI30, IFIH1, IFNGR2, IL10RA, IL13RA1, IL15RA, IL1B, IL1RN, IL4R, IRAK2, IRF1, IRF5, IRF7, IRF9, ISG20, ITGAX, KCNQ1, LACTB, LAP3, LAPTM5, LCP2, LGALS9,
LILRB1, LILRB2, LILRB3, LILRB4, LITAF, LYN, MAN2B1, MAP3K8, MAPKAPK2, MGAT1, MMP19, MOB3C, MSC, MVP, MX2, MYO1G, MYO9B, NCF1, NCF2, NFKB1, NFKB2, NFKBIE, NINJ1, NLRC5, NOD2,
OAS1, OAS2, OASL, OGFR, OSCAR, PARP10, PARP12, PARP14, PFKFB3, PIK3AP1, PIK3R5, PILRA, PIM3, PLAUR, PLEK, PLEKHO1, PLEKHO2, PML, PPP1R18, PRKCD, PSAP, PTGS2, PTPN6, PTPRE, RAPGEF1,
RELB, RHBDF2, RHOG, RNF19B, RPS6KA1, SAMHD1, SBNO2, SECTM1, SERPINB2, SIGLEC1, SIGLEC9, SIRPA, SLAMF7, SLC15A3, SLC2A6, SLC43A2, SLC7A7, SOCS3, SOD2, SPHK1, SPI1, SQOR, SRC, STAT6, STX11,
SUSD6, TAP1, TBC1D2B, TCIRG1, TEP1, THEMIS2, TICAM1, TLR2, TMBIM1, TMEM127, TNF, TNFAIP2, TNFAIP8, TNFRSF14, TNFRSF1B, TNIP1, TOM1, TPP1, TRAF1, TRIM25, TYMP, UNC93B1, VASP, ZC3H12A, ZNFX1
